Organism: Mus musculus
Source: Enrichr library Mouse Gene Atlas
Set type: genes expressed above or below average in a tissue or tissue sample
Resource: http://biogps.org/downloads/

Genes (828):
1110019B22Rik, 1110035E04Rik, 1200003I10Rik, 1500005C15Rik, 1700020L24Rik, 1700020M10Rik, 1700023D09Rik, 1700034J04Rik, 1700039M15Rik, 1700082M22Rik, 1700128F08Rik, 1810012K16Rik, 2210017G18RIK, 2310007H11Rik, 2310016D03Rik, 2310057B04Rik, 2310057M21Rik, 2310061G22Rik, 2410018L13Rik, 2610028D06Rik, 2610028E06Rik, 2610028L16Rik, 2610202C22Rik, 2700005E23Rik, 2700054A10Rik,
2700078F05Rik, 2810421E14RIK, 2900011F02Rik, 2900024I21Rik, 2900040J22Rik, 2900041M22Rik, 2900060K15Rik, 2900069G24Rik, 3100003M19Rik, 3110009F21Rik, 3110021A11Rik, 3110053B16Rik, 3732407C23Rik, 4632432E15Rik, 4633401L03Rik, 4833408G04Rik, 4833419O12Rik, 4833422B07Rik, 4833447P13Rik, 4921504P05Rik, 4921508M14Rik, 4921518B13Rik, 4930417O22Rik, 4930423D22Rik, 4930424E08Rik,
4930439G18Rik, 4930444A19Rik, 4930445B03Rik, 4930447I22Rik, 4930448K20Rik, 4930448N21Rik, 4930455H04Rik, 4930455M05Rik, 4930461C15Rik, 4930480K02Rik, 4930480K15Rik, 4930485G23Rik, 4930505O19Rik, 4930515G13Rik, 4930535F04Rik, 4930540E01Rik, 4930551A22RIK, 4930554G24Rik, 4930556A17Rik, 4930564B12Rik, 4930565N06Rik, 4930566N20Rik, 4931412I15Rik, 4931428A05Rik, 4932437C15Rik,
4932702M13Rik, 4933401J01Rik, 4933404K08Rik, 4933405D12Rik, 4933407A17Rik, 4933408M05Rik, 4933415B22RIK, 4933423K11Rik, 4933423L19Rik, 4933424H11Rik, 4933428C20Rik, 4933430A20Rik, 4933435E02Rik, 4933439N06Rik, 5330411J11Rik, 5330417H12Rik, 5430416B10Rik, 5430434G16Rik, 5430434N17Rik, 5430440L12Rik, 5530400K19Rik, 5730410E19RIK, 5730412P04Rik, 5730433N10Rik, 5730478J17Rik,
5730510P18Rik, 5730522E02Rik, 5730596P11Rik, 5830407P18Rik, 5830410O09RIK, 5830411J07Rik, 5830415G21Rik, 5830424K16Rik, 5830431M20Rik, 5830435N06Rik, 5830453K13Rik, 5830495A06Rik, 6030403N03Rik, 6030439D06Rik, 6030442K20Rik, 6030451C04Rik, 6030458E02Rik, 6330419E04Rik, 6330510M09Rik, 6330571C24Rik, 6330582A15Rik, 6430710M23Rik, 6720460K10Rik, 6720482G16Rik, 6820445E23Rik,
8030431A06RIK, 8430408J09Rik, 8430428J23Rik, 8430431K14Rik, 9030405F24Rik, 9030409K20Rik, 9030417H13Rik, 9030612E09Rik, 9030625G05Rik, 9130019P16Rik, 9130221L21Rik, 9130403I23Rik, 9130413E14Rik, 9130414P19Rik, 9230106L01Rik, 9230110K08Rik, 9230112D13Rik, 9230118N17Rik, 9330121J05Rik, 9330159N22Rik, 9330179C17Rik, 9430006E15Rik, 9430014N10Rik, 9430018C23Rik, 9430030N17Rik,
9430031J08Rik, 9430037G07Rik, 9430041J12Rik, 9430085L16Rik, 9430087J23Rik, 9530002O20Rik, 9530004M16Rik, 9530004P13Rik, 9530034A14Rik, 9530047P18Rik, 9530071P10Rik, 9830004L10Rik, 9930024M15Rik, A330001L22Rik, A330102I10Rik, A430110A21Rik, A630039O03Rik, A730009L09Rik, A730020M07Rik, A730062M13Rik, A830021M18Rik, A930009A15Rik, A930026B05Rik, A930041D05Rik, AA386476,
AA408396, AA414992, AA416453, AA511261, AA517023, AA517841, AA536887, AA763521, Acacb, Acad9, Acbd5, Acly, Aco1, Acot6, Actr1b, Adam4, Adamts19, Adamts9, Adgb, Adgrl2, Adgrv1, Adh5, Akt1s1, AL023051, Aldh2,
Alg2, Alx3, Amigo1, Amtn, Anapc1, Ankrd17, Ankrd52, Anks1b, Appbp2, Aqp3, Arfgap3, Arhgap31, Arhgap5, Arhgef15, Arhgef25, Arnt, Arx, Atg2b, Atp1b1, Atp9a, AU015105, AU018877, AU019796, AU020745, AU021128,
AU021871, AU022255, AU022554, AU022882, AU023617, AU023762, AU041480, AU046084, AW125646, B230104F01Rik, B230112I24Rik, B230204H03Rik, B230354K17Rik, B230354O11Rik, B430203I24Rik, B430316J06Rik, B530045E10Rik, B830007D08Rik, B930042K01Rik, B930096F20RIK, Bbln, Bbs7, BC001981, BC005705, BC026585,
Bcorl1, Bicd2, Blzf1, Bmp15, Bmpr1a, Boc, Bphl, Brca1, Btbd3, C030004M13Rik, C030010L15Rik, C030011G24Rik, C030045M22Rik, C130009A20Rik, C1qtnf7, C2, C230007H23Rik, C230072F16Rik, C330022C24Rik, C330046E03, C430049A07Rik, C77545, C77583, C77683, C77905,
C78228, C78339, C78444, C78505, C78651, C79130, C79206, C79240, C79246, C79461, C79562, C79685, C80012, C80171, C80256, C80276, C80678, C80918, C80993, C85163, C87033, C87414, C87487, C87926, Cables1,
Cald1, Calm3, Camsap2, Capn12, Capn15, Catsperg2, Cbx5, Ccdc138, Ccdc169, Ccdc191, Ccdc66, Ccdc91, Cd151, Cdh13, Cdk2ap1, Cenpo, Cep85, Cfap210, Cfap251, Cfap418, Chad, Chic2, Chsy3, Cibar1, Clasp2,
Clec14a, Cln3, CML3, Cnih4, Col19a1, Col1a1, Col26a1, Col27a1, Col6a4, Copa, Coq10a, Cped1, Cphx1, Cplane1, Cpq, Creb5, Crispld1, Crispld2, Crppa, Csnk1g1, Ctnna3, Cts8, Cxcl11, Cyp2d40, Cyth3,
D11Ertd326e, D12Ertd125e, D130009B15Rik, D13Ertd476e, D14Ertd574e, D15Ertd492e, D17Ertd165e, D17Ertd763e, D19Ertd132e, D19Ertd200e, D1Ertd218e, D1Ertd273e, D2Ertd282e, D2Ertd337e, D2Ertd623e, D330005C11Rik, D3Ertd162e, D3Ertd246e, D3Ertd797e, D430013B06RIK, D4Ertd199e, D5Ertd102e, D5Ertd521e, D5Ertd615e, D630033A02Rik,
D6Ertd490e, D6Ertd90e, D730045B01Rik, D7Ertd187e, D7Ertd1e, D7Ertd316e, D7Ertd59e, D7Ertd661e, D8Ertd317e, D8Ertd572e, D9Ertd720e, Dach1, Dapk3, Dbf4, Dbx2, Dcdc2a, Dclre1b, Dcst2, Ddr1, Ddx47, Dhrs7, Diras1, Dnaaf5, Dnajc21, Dnm1l,
Dnm2, Dock4, Dok7, Dqx1, Draxin, Dscam, Dus4l, Dzip3, E030042N06Rik, E130304I02Rik, E130308A19Rik, E330024J20Rik, Ece1, Edil3, Ednra, Ehd2, Eid1, Eif4g2, Eipr1, Elk4, Eng, Eogt, Ep400, Epn2, Erbb4,
Erc1, Ergic1, Erich2, Etl4, Exoc3l2, Ext1, Fat4, Fbln2, Fbxw14, Fermt2, Fgd4, Fgf2os, Fgfr1, Fkbp9, Flt1, Fmn1, Fmo2, Fmod, Fndc1, Fnta, Foxd1, Foxd2, Foxp2, Ftsj1, Fzd10os,
Gapvd1, Gas2, Gbgt1, Gdf11, Gfra2, Ggnbp2, Gigyf2, Gjc1, Gle1, Glt8d1, GM10047, Gm10523, Gm10817, Gm13526, Gm15506, Gm15535, Gm16499, Gm16525, Gm16527, GM2485, Gm4354, Gm44196, Gm4876, Gm6600, Gm7582,
GM7844, Gm9648, Gm9873, Gmeb1, Gpc6, Gpr146, Gprc5d, Greb1l, Grhl2, Grik3, Hectd2, Hmg20a, Hnrnpk, Hs3st3a1, Hs3st3b1, Hsf2bp, Hspb8, Htr6, Ifitm7, Ifna2, Igfbp4, Igfbp5, Ighmbp2, Igkv1-135, Igsf9,
Ikbkb, Il9, Insr, Ints8, Ip6k3, Iqsec2, Isy1, Itgb5, Itsn1, Kansl1l, Kantr, Kcnh3, Kcnq2, Kctd12b, Kdm5a, Kif13a, Kif13b, Kif15, Kif21a, Kiss1r, Klf9, Klhl17, Klra16, Krt72, Krtap2-4,
Krtap26-1, Krtap9-20, Lamc3, Larp6, Lats2, Ldlr, Lhfpl2, Limch1, LOC100503007, LOC100503057, LOC100503347, LOC100503546, LOC100503626, LOC100504145, LOC100504583, LOC100504701, LOC100504796, LOC319460, LOC497255, LOC545261, LOC552908, LOC552909, LOC553096, LOC621549, Lrp1,
Lrrc51, Ltbp3, Lurap1l, Mamld1, Mamstr, Man1a2, Map1lc3b, Marveld1, Mdfi, Mecp2, Med17, Mesd, Mgme1, Mgst1, Mmrn2, Mpp7, Mrpl41, Msi2, Mta1, Mtdh, Myh1, Myoc, Nagpa, Nccrp1, Ndst3,
Nectin1, Nell1, Neo1, Nf1, Nfia, Nkain1, Nkd1, Npffr2, Nr2f1os, Nr2f2, Sf1, Nrp1, Nrxn2, Nsd1, Nsdhl, Nsmce1, Ntng1, Oas1e, Oas1h, Oaz2, Onecut3, Opalin, Or10a4, Or10j5, Or11h4,
Or2ag2b, Or4e1, Or51b4, Or5d18, Or5d47, Orly, Osbpl6, Osbpl9, Pa2g4, Pabpn1, Pafah1b2, Panx3, Patj, Pax3, Pax8, Pcdh10, Pcdh15, Pcdhb13, Pcdhb4, Pcgf2, Pclaf, Pde3a, Pdgfrb, Pdpr, Pdss2,
Pggt1b, Phf14, Pitpnb, Pkn3, Plat, Plcb1, Plcg1, Plxna2, Pms2, Polq, Ppat, Ppfibp1, Ppih, Prdm2, Pkd2, Prkg1, Prr12, Prrc2a, Prss44, Psmd9, Psrc1, Ptcd3, Ptdss1, Ptger1, Ptprs,
Pttg1ip, Ptx4, Pum1, Pura, Rab12, Rab8b, Rad54l2, Rapgef3, Rbbp4, Rbbp8, Rbm10, Rbm27, Rbm42, Rbm5, Rbms3, Reno1, Rfesd, Rflna, Rhobtb3, Rilpl1, Rnf20, Rnf213, Rnf32, Rnmt, Robo1,
Robo3, Rpain, Rrp7a, Rsad1, Sbf2, Scarf2, Scfd1, Sclt1, Scn2b, Sdhaf3, Sec22a, Sel1l2, Sema3b, Sema5a, Serhl, Serpine2, Sh3bgr, SIP1, Skida1, Slc25a30, Slc45a2, Slc5a3, Slc6a7, Slitrk2, Snhg5,
Snx21, Sorcs1, Sox5, Sox7, Spaca3, Spag16, Sparc, Spats2l, Spice1, Spire1, Spsb1, Sptlc2, Srms, Srrm1, Srrm3os, Srst, Sspo, Ssr1, St3gal6, Stam, Stat3, Stimate, Stox2, Sult3a1, Supt20,
Susd5, Sva, Syn3, Sytl4, Tatdn1, Tatdn3, Tbc1d9b, Tcf4, Tcf7l1, Tcl1b1, Tcta, Tecpr1, Tektip1, Tfap2d, Thoc1, Thop1, Tlnrd1, Tm2d1, Tm9sf2, Tmc1, Tmed5, Tmem143, Tmem167, Tmem204, Tmem229a,
Tmem267, Tmtc2, Tnfaip1, Tnrc6a, Togaram1, Tox2, Trafd1, Trav17, Trim60, Trip13, Trmt61a, Trpc2, Trpc4, Trpm2, Trpm7, Tspan11, Ttl, Ttll1, Ttll4, Tyms, Tyrp1, Ubap2l, Ubr3, Ulk3, Unc45bos,
Uroc1, Ush2a, Vamp5, Vapa, Vash1, Vcan, Vma21, Vmn1r11, Vmn1r171, Vmn1r29, Vmn1r42, Vmn1r58, Vmn1r65, Vmn2r1, Vopp1, Wdfy1, Wdfy3, Wdr20rt, Wdr54, Wee2, Wnt11, Yjefn3, Zbtb14, Zbtb20, Zc2hc1c,
Zdhhc17, Zfand6, Zfhx3, Zfp111, Zfp268, Zfp276, Zfp30, Zfp352, Zfp398, Zfp420, Zfp46, Zfp462, Zfp523, Zfp54, Zfp568, Zfp672, Zfp735, Zfp78, Zfp85os, Zfp934, Zfp937, Zfp983, Zfr, Zim3, Zmynd11,
Zscan21, Zw10, Zwint

Gene set: eyecup
